cortical microtubule
Schizosaccharomyces pombe, Gene Ontology annotations

Arrays of microtubules underlying and connected to the plasma membrane in the cortical cytosol.

Identifier: GO:0055028
Parent terms: is a cytoplasmic microtubule; part of cortical microtubule cytoskeleton
Child terms with annotated genes: cortical microtubule plus-end (7)
Aspect: cellular component
Evidence codes: IDA direct assay

Genes annotated directly (6):
- ase1 (antiparallel microtubule cross-linking factor Ase1): is active in, IDA (existence overlaps mitotic interphase) PMID:15647375
- dam1 (DASH complex subunit Dam1): is active in, IDA (existence overlaps mitotic interphase) PMID:20624975
- klp2 (kinesin-14 family minus-end directed microtubule motor Klp2): is active in, IDA (existence overlaps mitotic interphase) PMID:11694582
- klp5 (kinesin-8 family plus-end directed microtubule motor Klp5): is active in, IDA (existence overlaps mitotic interphase) PMID:11739790; IDA (existence overlaps mitotic interphase) PMID:11967147
- klp6 (kinesin-8 family plus-end directed microtubule motor Klp6): is active in, IDA (existence overlaps mitotic interphase) PMID:11739790; IDA (existence overlaps mitotic interphase) PMID:11967147
- mal3 (microtubule-binding protein Mal3): is active in, IDA (existence overlaps mitotic interphase) PMID:16179942

Further genes annotated to more specific terms (6):
ssm4 tea2 tip1 tea4 dli1 tea1
